# Ventral premammillary nucleus

Organism: Mus musculus
Source: Enrichr library Allen Brain Atlas
Set type: genes expressed above or below the brain average in a brain structure
Resource: http://www.brain-map.org/

Up-regulated or higher (301):
Aadac Aarsd1 Abcc9 Accs Acer3 Adamts2 Adcyap1 Adgrg1 Adgrl2 Adgrv1 Aff4 Agbl2 Agrp Aimp2 Akr1b10 Aldh2 Alkbh3 Alpk3 Anapc4 Anks6 Ar Arg1 Arhgap36 Arl10 Arl6
Arr3 Asb4 Atf3 Atp2c2 AW554918 Bag2 Brd8 Bsx C11ORF85 C11ORF91 C14ORF180 C16ORF52 C17ORF74 C19ORF43 C21ORF62 C2ORF68 Calcr Calr3 Canx Cartpt Ccdc138 Ccdc15 Ccdc8 Ccn4 Ccnb1
Ccne2 Cd180 Cd1d1 Cd86 Cdk20 Cfd Chst7 Cinp Clcc1 Clu Cnn1 Col19a1 Col4a3 Cpa5 Crebzf Crip3 Crtc3 Cst7 Ctsz Cul7 Cyp1a1 Cyp26a1 CYP4F22 Dcdc5 Dhx34
Dlx1 Dmwd Dnajc16 Dock7 Dpm3 Dusp19 Ears2 Edem1 Efna5 Egf Eif4a3 Erg Esr1 Ets2 Exoc3l2 F3 F8 Fastkd5 Fbxl12 Fbxl13 Fcer1g Fcrla Fezf1 Fgf3 Flt1
Foxj3 Frg1 Fscn2 Fxyd1 Gabrg1 Gabrq Galns Gask1a Gfra3 Ghrhr Gjd4 Gnas Gnb2 Gpc4 Gpr101 Gpr174 Gpr35 Gpr85 Gpx3 Grap2 Grik1 Grin2d Grin3a Grtp1 Gsta3
Gtf3c2 Gucy2c Hadh Hand1 Hdc Hes7 Hook3 Hoxb6 Hoxd10 Hrh4 Iah1 Ido1 Il6ra Ints3 Isl1 Itga10 Itih3 Itln1 Kcna5 Kcne3 Kcnv2 Kdm4b Kif6 Kiss1 Klhl10
Krt17 Lancl1 Lars2 Lepr Lin28b Lin9 LOC102723899 Lrch1 Lztfl1 Mafk Magel2 Maob Marco Med27 Meox2 Mettl22 Mlc1 Mpzl2 Mrgpre Msrb2 Mtx2 Nags NAT6 Nenf Ngfr
Nipal4 Nipsnap3a Nlrc4 Nlrp5 Npy1r Npy2r Nup155 Obi1 Ostc P2ry14 Panx3 Parvg Pcdhgc3 Pcdhgc4 Pcsk1 Pcsk1n Pctp Pdilt Pgr Pik3c2g Pkp3 Pla2g6 Plac1 Plagl1 Plcd1
Plk4 Pmch Pnlip Pnma3 Pold2 Pomc Prpsap2 Prss50 Psmg2 Ptpro Rab23 Rabl2 Rbl1 Rcan1 Recql5 Reg3g Rfx1 Rfx7 Rhof Rin2 Ripk3 Rnf128 Rnf135 Rnf138 Rnf139
Rnf38 Rpl12 Rpl37a Rps6ka6 Rps6kb2 Ryr3 Scg2 Scn7a Sdc2 Sell Sema4a Sfxn1 Sgcz Shisa2 Siglecl1 Sla2 Slamf1 Slc17a2 Slc18a2 Slc2a4 Slc5a11 Slc5a2 Slc5a3 Slc6a6 Smad5
Smtnl2 Sncaip Sox11 Spag11b Spata4 Stat5b Stmn4 Stx3 Surf4 Syce1 Synpo2l Sytl4 Taar5 Tac2 Tagln2 Tap1 Tars1 Tbc1d10c Tex22 Tex28 Tgfbr1 Thap1 Tigd3 Tm9sf4 Tmc6
Tmem160 Tmem176b Tmem53 Tmem89 Tmem97 Tmprss11d Tnrc6a Top3a Trhde Trim27 Trim28 Trim56 Ttc24 Tut1 Uck2 Ulk3 Usp16 Vma22 Wdr6 Wif1 Zdbf2 Zfp580 Zhx2 ZNF267 ZNF658
Znrd2

Down-regulated or lower (300):
Aars1 Abcf2 Abhd6 Acad11 Acbd3 Acox3 Actg2 Adamts4 Adck2 Adcy4 ADSS Agtpbp1 Ahcyl1 Aifm1 Akt3 Angptl6 Ankrd33b Ano7 Aoc2 Apol8 Asprv1 Asxl1 Atp6v1e2 C12ORF5 C14ORF93
C15ORF59 C18ORF8 C2ORF70 Cacng7 Ccdc87 Ccdc91 Cct3 Cct5 CCT8L2 Cdk8 Cfap57 Cgn Chd9 Chrng Cldn17 Cog4 Col11a2 Coq3 Coxfa4 Ctnna2 Cwc22 Cyth3 Ddx28 Dnajb8 Dpy19l1
Elovl2 Enpp6 Epha10 Errfi1 Evpl Fabp2 Fam131b Fam185a Far2 Fbrsl1 Fbxw7 Fgfr2 Flvcr2 Fn3k Fndc5 Gadd45gip1 Galnt6 Gcdh Gdap2 Gde1 Gemin7 Gga3 Glrx Glrx3 Gna12
Gnat3 Golga1 Gpatch1 Gphb5 Gpr135 Gspt1 Gstk1 Gucy1a2 Haao Has3 Hcfc1r1 Heg1 Hepacam2 Hnrnpr Hpgds Hps3 Hs1bp3 Hs6st1 Hspbap1 Ier5l Ift70b Igf1r Igfbp2 Il13 Ing1
Inpp5j Ints5 Itgbl1 Itsn2 Jph1 Kcna1 Kcnc3 Kcnj12 Kcnk6 Kcnk9 Rbp2 KIAA1522 KIAA1549L Klf13 Klhdc1 Klhl4 Klk4 Klrd1 Klrg1 Krt12 Letm1 Lin52 Llgl1 Lmnb1 Lrrc10b
Ltb Magi3 Map1lc3a Map2k6 Mecom Mecr Meis2 Mettl1 Mgat5b Mgst3 Micall1 Mindy3 Mphosph8 Mphosph9 Mrpl3 Mrpl58 Mrs2 Mtg1 Myo6 Naa30 Nacc2 Nap1l4 Ncapd3 Nckipsd Ncoa1
Ndufb6 Nek1 Nek9 Ngrn Nhlrc1 Noct Nod2 Nploc4 Npm3 Nrip3 Nudt19 Nup188 Nup85 Ogdhl Otos Oxr1 Papln Park7 Pate2 Patj pc Pcdhb6 Pdcd1lg2 Pde6c Pds5a
Pdss2 Pdzd2 Pdzd7 Peds1 Pex10 Pgp Pias4 Pigb Pip4k2c Pkib Pole4 Polr1e Polrmt Ppdpf Ppig Ppil3 Ppm1h Ppp2r3a Ppp5c Prrt3 Prss46 Prss56 Psmb3 Psmc1 Pstpip1
Ptgfrn Lars1 Ptprm Rad51c Ralgapa1 Rasgrp4 Rassf3 Rbm15b Relch Retreg3 Rimkla Rmi1 Rnf181 Rtkn Rtp1 Sacm1l Scfd1 Scn1a Scn8a Scrn3 Sctr Sfxn4 Skp2 Slc45a1 Slc6a2
Slc75a1 Slc7a4 Sntn Spa17 Sparcl1 Spry3 Spsb3 Srm Srpk2 Srsf4 St3gal6 Stam Star Stard3 Stat2 Steap2 Stk10 Rp2 Stmn2 Strbp Supv3l1 Tas1r3 Tbc1d30 Tbc1d5 Tchhl1
Them4 Timm44 Tmed5 Tmem151b Tmem170 Tmem25 Tmem26 Tmem98 Tmtc2 Tnf Togaram1 Tppp2 Trappc3 Treml2 Trim37 Trim65 Trpa1 Ttc33 Ttll11 Ttll4 Ube2g1 Ube2j1 Ube2u Ube4b Ubn1
Ufm1 Ugcg Uggt1 Ugt1a1 Ugt1a6a Ugt8a Unc50 Unc5cl Uros Usp31 Vamp5 Virma Wdr7 Xkr9 Ybx2 Yipf2 Zfp36l2 Zfp804a Zfp90 Zmat4 ZNF397 ZNF502 ZNF688 Zswim2 Zswim7
